Phenotype: chemical compound excretion: decreased (aconitic acid)
Species: Saccharomyces cerevisiae S288C
Database: Saccharomyces Genome Database phenotype annotations
Parent terms: is a chemical compound excretion: decreased

Genes whose perturbation gives this phenotype (8):
- CYC2 (oxidoreductase): null, classical genetics PMID:34584120
- GEP5 (Gep5p): null, classical genetics PMID:34584120
- IMP1 (endopeptidase catalytic subunit IMP1): null, classical genetics PMID:34584120
- COX7 (cytochrome c oxidase subunit VII): null, classical genetics PMID:34584120
- PPA2 (inorganic diphosphatase PPA2): null, classical genetics PMID:34584120
- SDH2 (succinate dehydrogenase iron-sulfur protein subunit SDH2): null, classical genetics PMID:34584120
- CYC1 (cytochrome c isoform 1): null, classical genetics PMID:34584120
- MEF1 (Mef1p): null, classical genetics PMID:34584120
